# alternate

Organism: Homo sapiens
Source: Harmonizome dataset GeneRIF Biological Term Annotations
Set type: biological term
Association: gene-biological term associations from literature-supported statements describing functions of genes
Measurement: association by literature curation

Genes (124):
A4GALT, ABCA4, ACKR3, ACP5, ADIPOQ, APP, ATM, B2M, BAG1, BIRC5, CACNA1A, CAMP, CCND1, CD163, CD44, CD86, CDK4, CDK6, CDK8, CLIC4, COL1A2, COMT, CPM, CREB3L3, CRTAC1,
CXCR4, CYP1A1, CYP2E1, DDX17, DICER1, DLG4, DMC1, DMD, DNAJA3, DNM1, DYSF, EFNB3, EGFR, ELAVL1, ERBB2, ERCC1, ESR1, ESR2, FAS, FBN1, FCGR1A, FFAR4, FGF2, FGF7, FSHR,
FSTL3, FUS, GJA5, H3C11, HBD, HCK, IL12A, IL12RB1, IL1R2, IL2RB, IL2RG, IRF5, ITGAV, ITGB3, KAT7, KDR, KHDRBS1, KIT, KLK5, KLK7, LEP, LEPR, MDM2, MDM4, MET,
MIER1, MIR125A, MSTN, MTHFD1L, MYB, NBN, NEDD4L, NME1, NQO1, NR0B1, NR3C1, NRG1, OLR1, OPA1, PCNA, PDE5A, PDGFRA, PGAM1, PKM, PLA2G6, PLAAT3, PLOD2, PRKN, PTEN, RHOA,
RPS6, SCNN1B, SDC4, SDHC, SHOX, SLC12A5, SLC8A1, SNCA, SP3, SRSF1, STAT3, STAT5A, STAT5B, TAP1, TAP2, TIA1, TIAL1, TNF, TNFRSF25, TNFSF12, TRG, UBQLN4, UGDH, VHL
